Organism: Mus musculus
Source: Mouse Genome Informatics, Mammalian Phenotype annotations of single-gene genotypes

Genes whose perturbation gives this phenotype (1):
- Dspp (dentin sialophosphoprotein): Dspp<tm1Kul>/Dspp<tm1Kul> PMID:16937369

Phenotype: abnormal branching involved in alveolar duct morphogenesis
anomaly in the process in which the branched structure of the alveolar ducts are generated
Identifier: MP:0011035
Parent terms: is a abnormal pulmonary alveolar duct morphology; is a abnormal branching involved in lung morphogenesis
